Organism: Caenorhabditis elegans
Source: WormEnrichr library Coexpression Predicted GO Biological Process 2018
Set type: genes predicted for the term from their co-expression with genes already linked to it

Genes (200):
pde-1, egl-21, acr-2, unc-41, hda-4, hif-1, unc-25, stn-1, unc-18, mgl-2, bug-1, daf-5, unc-36, npr-3, unc-53, lad-2, jnk-1, npr-18, snt-4, madd-2, gpb-1, plx-2, F54C9.7, lin-59, snt-3,
zfp-1, unc-14, unc-49, ubc-21, dop-5, gbb-2, egl-3, unc-86, daf-3, unc-43, ccb-1, tag-180, syg-2, egl-2, zag-1, cal-4, mapk-15, slo-1, grk-2, jph-1, rab-3, eat-4, twk-39, lgc-56, egl-8,
che-3, tmc-1, sma-9, lgc-46, unc-8, syg-1, che-12, sulp-1, cdk-14, unc-16, glr-1, fmi-1, pde-3, qui-1, gcy-23, ptl-1, marc-5, trk-1, unc-2, zfh-2, snt-1, syd-1, twk-17, cfi-1, mgl-3,
cls-3, abts-3, kin-1, unc-79, tyra-3, pdfr-1, lgc-39, gcy-15, feh-1, gar-3, amt-3, B0198.3, glc-3, trp-2, aat-3, slo-2, clip-1, F21D12.3, unc-33, gcy-8, ubc-17, cab-1, pde-4, egl-10, unc-44,
kin-2, gar-1, dyn-1, dop-2, dop-6, F10E7.9, unc-104, tbc-16, olrn-1, unc-17, cha-1, rga-6, rpm-1, ncx-4, unc-13, unc-70, lim-4, mec-4, aex-3, che-2, kcc-2, sad-1, cdka-1, ceh-24, gnrr-4,
unc-103, unc-9, ida-1, tbc-18, rbf-1, nca-2, tpa-1, tax-6, acy-1, sbt-1, unc-7, ckr-2, snn-1, frm-3, dgk-1, ceh-17, lron-14, unc-58, lin-2, cho-1, twk-43, mec-1, jac-1, ldb-1, unc-77,
tbc-8, lgc-58, aat-5, unc-51, dep-1, unc-80, exc-7, nlp-14, gpa-7, zoo-1, dyc-1, scd-2, cpna-4, tub-2, unc-73, apa-2, spc-1, K09E9.4, daf-37, cmk-1, lgc-30, egl-19, egl-30, acy-2, mec-18,
cpna-5, ptp-3, tom-1, dop-1, cdkl-1, shn-1, gbb-1, madd-4, gpcp-1, avr-14, lin-14, unc-10, rimb-1, trp-1, sol-1, sta-1, camt-1, plc-1, npr-16, M03C11.1, unc-31, flp-1, unc-64, gar-2, pag-3

Set: regulation of cell communication (GO:0010646)
